Organism: Homo sapiens
Source: Gene Ontology annotations
Aspect: molecular function
Evidence codes: IDA direct assay; IEA electronic annotation; IPI physical interaction; NAS non-traceable author statement

Genes annotated directly (12):
- LCK (LCK proto-oncogene, Src family tyrosine kinase): enables, IPI with CD247 PMID:8681956
- CD3G: enables, NAS PMID:11186279
- STOML2 (stomatin like 2): enables, IDA PMID:18641330
- HLA-DRB1 (major histocompatibility complex, class II, DR beta 1): enables, IDA PMID:29884618
- HLA-E (major histocompatibility complex, class I, E): enables, IDA PMID:16474394
- HLA-DRA (major histocompatibility complex, class II, DR alpha): enables, IDA PMID:29884618
- CD3E: enables, NAS PMID:11186279
- HLA-A (major histocompatibility complex, class I, A): enables, IDA PMID:10435578; IDA PMID:8906788; IDA PMID:8955188
- FYN (FYN proto-oncogene, Src family tyrosine kinase): enables, IEA
- MR1 (major histocompatibility complex, class I-related): enables, IDA PMID:26795251
- EPS8L1 (EPS8 signaling adaptor L1): enables, IPI with CD3E PMID:17617578
- DOCK2 (dedicator of cytokinesis 2): enables, IDA PMID:12176041

GO term: T cell receptor binding
Binding to a T cell receptor, the antigen-recognizing receptor on the surface of T cells.
Identifier: GO:0042608
Synonyms: T lymphocyte receptor binding; T-cell receptor binding; T-lymphocyte receptor binding; TCR binding
Parent terms: is a signaling receptor binding; is a protein-containing complex binding
